GO term: negative regulation of myeloid cell differentiation
Species: Sus scrofa
Database: Gene Ontology annotations
Description: Any process that stops, prevents, or reduces the frequency, rate or extent of myeloid cell differentiation.
Identifier: GO:0045638
Synonyms: down regulation of myeloid cell differentiation; down-regulation of myeloid cell differentiation; downregulation of myeloid cell differentiation
Parent terms: is a negative regulation of cell differentiation; is a regulation of myeloid cell differentiation
Regulates: negatively regulates myeloid cell differentiation
Child terms with annotated genes: negative regulation of myeloid leukocyte differentiation (23); negative regulation of erythrocyte differentiation (6); negative regulation of megakaryocyte differentiation (1)
Aspect: biological process
Evidence codes: IEA electronic annotation; ISS sequence or structural similarity

Genes annotated directly (2):
- NFKBIA (NFKB inhibitor alpha): involved in, ISS
- HOXB8 (homeobox B8): involved in, IEA; ISS

Genes annotated directly: involved in, IEA (9):
- CDC73 (cell division cycle 73)
- CDK6 (cyclin dependent kinase 6)
- CTR9 (CTR9 homolog, Paf1/RNA polymerase II complex component)
- HOXA9 (homeobox A9)
- LEO1 (LEO1 homolog, Paf1/RNA polymerase II complex component)
- MEIS1 (Meis homeobox 1)
- MEIS2 (Meis homeobox 2)
- PTK2B (protein tyrosine kinase 2 beta)
- ZBTB16 (zinc finger and BTB domain containing 16)

Further genes annotated to more specific terms (28):
- CCL3L1 (chemokine (C-C motif) ligand 3-like 1)
- APCS (amyloid P component, serum)
- STAT5A (signal transducer and activator of transcription 5A)
- INPP5D (inositol polyphosphate-5-phosphatase D)
- GPR137B (G protein-coupled receptor 137B)
- TCTA (T cell leukemia translocation altered)
- ZFPM1 (zinc finger protein, FOG family member 1)
- MAFB (MAF bZIP transcription factor B)
- HOXA5 (homeobox A5)
- LRRC17 (leucine rich repeat containing 17)
- C1QC (complement C1q C chain)
- ADIPOQ (adiponectin, C1Q and collagen domain containing)
- FBXW7 (F-box and WD repeat domain containing 7)
- MYC (MYC proto-oncogene, bHLH transcription factor)
- QKI (QKI, KH domain containing RNA binding)
- FBN1 (fibrillin 1)
- HSPA9 (heat shock protein family A (Hsp70) member 9)
- HOXA7 (homeobox A7)
- RARA (retinoic acid receptor alpha)
- TRIB1 (tribbles pseudokinase 1)
- LOC100520680 (platelet factor 4)
- TMEM178A (transmembrane protein 178A)
- GPR55 (G protein-coupled receptor 55)
- LDB1 (LIM domain binding 1)
- FSTL3 (follistatin like 3)
- STAT5B (signal transducer and activator of transcription 5B)
- TNFAIP6 (TNF alpha induced protein 6)
- LTF (lactotransferrin)
